Organism: Homo sapiens
Source: ChEA3 tissue library, hematopoietic
Content: genes co-expressed with the factor in samples of this tissue

Co-expressed genes (300):
HOXA11, IRX5, DUSP5P1, APOC2, RP11-201K10.3, KIRREL2, HMX2, PLPPR3, MYBPH, ADGRA2, GOLGA8N, ATRN, RP11-271K11.1, NKD2, RP11-350O14.18, RP11-5A19.5, TSKS, WNT6, TIFAB, STAC3, SDC2, APOC4-APOC2, CLEC11A, SHISA7, GOLGA8J,
AGT, RHBDL3, OSBPL5, MLLT1, MRC2, P4HB, HOXA13, MAN2B1, BCL2L10, ANKRD63, GOLGA8EP, AK2, RNF224, FZD2, PSMA8, PPP1R27, LPCAT1, PITX1, DUXAP2, RPP25, QSOX1, HOXA10, CTD-2575K13.6, HOMER3, SDF4,
CENPB, FCAMR, GJD3, CELSR3, EIF4A1, CBX8, SLC38A10, ABHD17A, NXF3, TUBB7P, HMX3, U2AF2, MANSC4, RP11-299J3.6, PGAM1, NEUROG3, TMEM190, ACTN4, CACNA2D4, PRELID2P1, KIFC2, GRIN3B, HPD, TMEM102, SMPD1,
FIBCD1, GSTM3P1, TGFBR3L, ADGRL2, PLPPR2, BARX1, LPL, SIX2, FOXD1, CHI3L1, RP11-578F21.6, EEF2, RP1-177A13.1, LMNA, CD70, KRTAP1-5, ZBTB33, CEBPA, ITGAL, WNT10B, SLC52A2, OR8R1P, EPHX1, SCRIB, CTD-2012J19.2,
DPP7, NACC1, LAMP1, DLX1, EMB, FZD8, CDC50A, PTBP1, EPOP, CAVIN3, CARD9, ACTG1, CFD, AGRN, KIAA0930, SEC61A1, GAS6, INPPL1, CORO1B, SLC4A11, SLC75A1, GOLGA8S, BOP1, KCNC3, ZNF252P,
GOLGA8Q, ITGA7, IGFBP7, COL9A2, DLX5, RPS9, ST3GAL3, NOMO2, CLCN7, AP1S1, SYMPK, GOLGA2P3Y, GRIN2D, LAMP5, ZIC2, ADIRF, HMGA1P8, SEMA3G, SLC26A1, UNC93B1, CTSG, SIRPB3P, CCAR2, HSPB2-C11orf52, IRX2-DT,
ASS1, RNH1, PERM1, ACADVL, ATP13A1, PDLIM4, SSBP4, LGALS1, PPP6R1, LRFN4, FGF14, KCNN2, MYL9, LMNB2, MAP1LC3A, HNRNPUL1, TMEM259, MMP14, RP11-468E2.2, LGR4, MFSD1, OPN3, DLX4, PREB, SLC16A3,
TBC1D9B, CLPTM1, MXRA8, FLNA, MMP2, VIM, ACTR2, AJM1, CES1, PCSK4, AKT1, KITLG, HNRNPL, HOXC10, ADGRG5, NFE2L1, CBARP, GANAB, CCDC106, MEF2D, UTF1, ERF, ONECUT2, CLTCL1, GGN,
PPIC, FBXL14, C11orf87, CCR2, CCN1, NDFIP2, ATP5F1AP2, ARTN, RPS24, JSRP1, INO80B-WBP1, CDKN2A, RPS6KA4, CTC-260F20.3, KLHL17, CRYAB, HDAC10, KHSRP, RP3-431A14.4, FGFRL1, LLNLR-304A6.2, LENG8, C8orf82, FAM174C, COPZ2,
NTSR1, EFEMP2, CRTAP, PCBP4, PHLDA2, HCN2, PRKCZ, RET, TP53INP2, HMG20B, ZCCHC24, ABCD1, SP9, SATB2, AP3D1, AC016894.1, PTPRN2, NOP9, DYNC1I2, BLTP2, LURAP1L, DAZAP1, TREH, RPL6, ARHGDIA,
SHOX2, TEX14BP, ACAP3, NELFB, TELO2, PABPC1, PLD4, CA12, HOXA9, HORMAD1, CTD-3074O7.11, DDTL, AHRR, CASKIN1, RRS1, RPL37, TRNP1, SURF4, GAA, GOLGA8M, CFL1, GNG13, CITED2, FOXD4, ADAT3,
PRLR, MRGPRF, CTD-3074O7.7, FN1, EIF4H, CAPN15, CHPF2, ALDH1L2, STC2, RBM15B, ITGB5, RPS2, KLF16, DGKZ, ZNF768, TMEM158, UNC5C, ENPP7P14, ATP2A2, LRP3, PODXL2, SLC38A12, SLC2A4RG, AC007192.4, PDIA3

Transcription factor: IRX3 (iroquois homeobox 3)
